Organism: Homo sapiens
Source: miEAA, miRPathDB GO Cellular component mature

microRNAs (4):
- hsa-miR-195-5p
- hsa-miR-424-5p
- hsa-miR-497-5p
- hsa-miR-6838-5p

microRNA set: inhibin-betaglycan-ActRII complex
